Disease: craniofacial dysmorphism, skeletal anomalies, and impaired intellectual development syndrome 1
Species: Homo sapiens
Database: Alliance of Genome Resources disease annotations
Description: A craniofacial dysmorphism, skeletal anomalies, and mental retardation syndrome that is characterized by cranial involvement with macrocrania at birth, brachycephaly, anomalies of middle fossa structures including hypoplasia of corpus callosum, enlargement of septum pellucidum, and dilated lateral ventricles, as well as cortical atrophy and hypodensity of the gray matter and that has material basis in homozygous mutation in the TMCO1 gene on chromosome 1q24.
Identifier: DOID:0081124
Synonyms: CFSMR1; CRANIOFACIAL DYSMORPHISM, SKELETAL ANOMALIES, AND IMPAIRED INTELLECTUAL DEVELOPMENT 1
Parent terms: is a autosomal recessive disease; is a craniofacial dysmorphism, skeletal anomalies, and mental retardation syndrome
Evidence codes: IAGP association of genotype and phenotype

Associated genes (1):
- TMCO1 (transmembrane and coiled-coil domains 1): implicated, IAGP
